Organism: Bos taurus
Source: Gene Ontology annotations
Aspect: molecular function
Evidence codes: IBA biological aspect of ancestor; IEA electronic annotation

Genes annotated directly (3):
- F1MU47: enables, IEA; IBA
- LOC787628 (cytochrome P450 11B1, mitochondrial): enables, IEA; IBA
- CYP11B1 (cytochrome P450, subfamily XI B, polypeptide 1): enables, IEA; IBA

GO term: steroid 11-beta-monooxygenase activity
Catalysis of the reaction: a steroid + reduced adrenal ferredoxin + O2 = an 11-beta-hydroxysteroid + oxidized adrenal ferredoxin + H2O.
Identifier: GO:0004507
Synonyms: steroid 11-beta-hydroxylase activity
Parent terms: is a steroid hydroxylase activity; is a oxidoreductase activity, acting on paired donors, with incorporation or reduction of molecular oxygen, reduced iron-sulfur protein as one donor, and incorporation of one atom of oxygen
